# Spleen_CT1_Hematopoetic Stem Cell

Organism: Homo sapiens
Source: Harmonizome dataset HuBMAP ASCT+B Augmented with RNA-seq Coexpression
Set type: cell type
Association: gene-cell type associations from curated genetic association studies
Measurement: association by various assays and literature curation

Genes (8):
- THY1 (Thy-1 cell surface antigen)
- IGLL1 (immunoglobulin lambda like polypeptide 1)
- CD19 (CD19 molecule)
- HPGDS (hematopoietic prostaglandin D synthase)
- CD38 (CD38 molecule)
- CD34 (CD34 molecule)
- CPA3 (carboxypeptidase A3)
- SOX4 (SRY-box transcription factor 4)
